# abnormal cell wall biogenesis

Organism: Schizosaccharomyces pombe
Source: PomBase single-locus phenotype annotations

A cellular process phenotype in which cell wall biogenesis is abnormal.

Genes whose perturbation gives this phenotype (8):
- ags1 (cell wall alpha-1,3-glucan synthase Ags1): mok1- (unknown, Not assayed or wild type, microscopy) PMID:12673626
- clc1 (clathrin light chain Clc1): clc1+ (wild_type, Knockdown, microscopy) PMID:23977061
- pck1 (protein kinase C (PKC)-like Pck1): pck1delta (deletion, microscopy) PMID:7929623
- pck2 (protein kinase C Pck2): pck2delta (deletion, microscopy) PMID:7929623
- pps1 (CDP-diacylglycerol-serine O-phosphatidyltransferase Pps1): pps1delta (deletion, microscopy) PMID:17905925
- rho1 (Rho family GTPase Rho1): rho1-Q64L (amino_acid_mutation, Overexpression, microscopy) PMID:8887550; rho1-596 (amino_acid_mutation, Not assayed or wild type, Enzyme assay data) PMID:23934882; rho1-G15V (amino_acid_mutation, Overexpression, microscopy) PMID:8887550
- rtn1 (reticulon Rtn1): rtn1+ (wild_type, Overexpression, Substance quantification) PMID:8873452
- yam8 (plasma membrane stretch-activated calcium ion channel Yam8): ehs1-1 (amino_acid_mutation, microscopy) PMID:11016847

Further genes annotated to more specific terms (14):
apc14, fsc1, lcf2, mam3, mcl1, php3, php5, rec8, rik1, spo13, spo14, spo15, spo2, spo20

Identifier: FYPO:0000174
Synonyms: abnormal fungal-type cell wall biogenesis
Parent terms: is a abnormal cellular process
Child terms with annotated genes: abnormal ascospore wall biogenesis (14)
